GO term: cytokine activity
Species: Canis lupus familiaris
Database: Gene Ontology annotations
Description: The activity of a soluble extracellular gene product that interacts with a receptor to effect a change in the activity of the receptor to control the survival, growth, differentiation and effector function of tissues and cells.
Identifier: GO:0005125
Parent terms: is a receptor ligand activity
Child terms with annotated genes: chemokine activity (36)
Aspect: molecular function
Evidence codes: IBA biological aspect of ancestor; IEA electronic annotation; ISS sequence or structural similarity; TAS traceable author statement

Genes annotated directly (10):
- CNTFR (ciliary neurotrophic factor receptor): enables, ISS (part of CNTFR-CLCF1 complex)
- CRLF1 (cytokine receptor like factor 1): contributes to, IEA
- CSF2 (colony stimulating factor 2): enables, IBA; IEA; ISS
- IL12A (interleukin 12A): contributes to, IBA; IEA
- IL12B (interleukin 12B): contributes to, IBA; IEA
- IL18 (interleukin 18): enables, TAS PMID:11131641; IEA; ISS; IBA
- IL23A (interleukin 23 subunit alpha): contributes to, IEA | enables, IEA
- IL3 (interleukin 3): enables, ISS; IBA
- TIMP1 (TIMP metallopeptidase inhibitor 1): enables, IEA; ISS
- VEGFA (vascular endothelial growth factor A): enables, ISS

Genes annotated directly: enables, IEA (44):
- A0A8I3NB07
- A0A8I3PIW2
- A0A8I3RWA6
- BMP2 (bone morphogenetic protein 2)
- BMP5 (bone morphogenetic protein 5)
- BMP6 (bone morphogenetic protein 6)
- CCL1 (C-C motif chemokine ligand 1)
- CCL19 (C-C motif chemokine ligand 19)
- CCL20 (C-C motif chemokine ligand 20)
- CD70 (CD70 molecule)
- CLCF1 (cardiotrophin like cytokine factor 1)
- CXCL8 (C-X-C motif chemokine ligand 8)
- EDN1 (endothelin 1)
- FLT3LG (fms related receptor tyrosine kinase 3 ligand)
- IL11 (interleukin 11)
- IL13 (interleukin 13)
- IL17B (interleukin 17B)
- IL17C (interleukin 17C)
- IL17D (interleukin 17D)
- IL17F (interleukin 17F)
- IL1RN (interleukin 1 receptor antagonist)
- IL31 (interleukin 31)
- IL36G (interleukin 36 gamma)
- IL36RN (interleukin 36 receptor antagonist)
- IL7 (interleukin 7)
- KITLG (KIT ligand)
- LIFR (LIF receptor subunit alpha)
- LTB (lymphotoxin beta)
- NAMPT (nicotinamide phosphoribosyltransferase)
- NODAL (nodal growth differentiation factor)
- SECTM1 (secreted and transmembrane 1)
- THPO (thrombopoietin)
- TNFSF10 (TNF superfamily member 10)
- TNFSF11 (TNF superfamily member 11)
- TNFSF15 (TNF superfamily member 15)
- TNFSF18 (TNF superfamily member 18)
- TNFSF4 (TNF superfamily member 4)
- TNFSF8 (TNF superfamily member 8)
- WNT10B (Wnt family member 10B)
- WNT3 (Wnt family member 3)
- WNT4 (Wnt family member 4)
- WNT7B (Wnt family member 7B)
- WNT9B (Wnt family member 9B)
- ZFP91 (ZFP91 zinc finger protein, atypical E3 ubiquitin ligase)

Genes annotated directly: enables, IBA; IEA (65):
- A0A8I3NEV4
- A0A8I3NIL3
- A0A8I3S1A4
- BMP10 (bone morphogenetic protein 10)
- BMP15 (bone morphogenetic protein 15)
- BMP3 (bone morphogenetic protein 3)
- BMP4 (bone morphogenetic protein 4)
- BMP7 (bone morphogenetic protein 7)
- CD40LG (CD40 ligand)
- CTF1 (cardiotrophin 1)
- EDA (ectodysplasin A)
- FAM3C (FAM3 metabolism regulating signaling molecule C)
- FASLG (Fas ligand)
- GDF1 (growth differentiation factor 1)
- GDF10 (growth differentiation factor 10)
- GDF11 (growth differentiation factor 11)
- GDF15 (growth differentiation factor 15)
- GDF2 (growth differentiation factor 2)
- GDF3 (growth differentiation factor 3)
- GDF5 (growth differentiation factor 5)
- GDF6 (growth differentiation factor 6)
- GDF7 (growth differentiation factor 7)
- GDF9 (growth differentiation factor 9)
- IFNG (interferon gamma)
- IL15 (interleukin 15)
- IL19 (interleukin 19)
- IL2 (interleukin 2)
- IL20 (interleukin 20)
- IL24 (interleukin 24)
- IL26 (interleukin 26)
- IL5 (interleukin 5)
- IL9 (interleukin 9)
- INHA (inhibin subunit alpha)
- INHBA (inhibin subunit beta A)
- INHBB (inhibin subunit beta B)
- INHBC (inhibin subunit beta C)
- INHBE (inhibin subunit beta E)
- LEFTY1 (left-right determination factor 1)
- LOC119874537 (bone morphogenetic protein 8B)
- LOC490387
- MIF (macrophage migration inhibitory factor)
- MSTN (myostatin)
- SCG2 (secretogranin II)
- TGFB1 (transforming growth factor beta 1)
- TGFB2 (transforming growth factor beta 2)
- TGFB3 (transforming growth factor beta 3)
- TNF (tumor necrosis factor)
- TNFSF12 (tumor necrosis factor (ligand) superfamily, member 12)
- TNFSF13 (TNF superfamily member 13)
- TNFSF13B (TNF superfamily member 13b)
- TNFSF14 (TNF superfamily member 14)
- WNT1 (Wnt family member 1)
- WNT10A (Wnt family member 10A)
- WNT11 (Wnt family member 11)
- WNT16 (Wnt family member 16)
- WNT2 (Wnt family member 2)
- WNT2B (Wnt family member 2B)
- WNT3A (Wnt family member 3A)
- WNT5A (Wnt family member 5A)
- WNT5B (Wnt family member 5B)
- WNT6 (Wnt family member 6)
- WNT7A (Wnt family member 7A)
- WNT8A (Wnt family member 8A)
- WNT8B (Wnt family member 8B)
- WNT9A (Wnt family member 9A)

Genes annotated directly: enables, IEA; IBA (19):
- IL33 (interleukin 33)
- A0A8I3N9P3
- A0A8I3MYC2
- LIF (LIF interleukin 6 family cytokine)
- IL36B (interleukin 36 beta)
- IL1B (interleukin 1 beta)
- IL10 (interleukin 10)
- OSM (oncostatin M)
- EPO (erythropoietin)
- IL38 (interleukin 38)
- IFNL3 (interferon lambda 3)
- IL1A (interleukin 1 alpha)
- CSF3 (colony stimulating factor 3)
- TSLP (thymic stromal lymphopoietin)
- IL16 (interleukin 16)
- IFNL1 (interferon lambda 1)
- IL29L (interleukin 29-like)
- IL6 (interleukin 6)
- CSF1 (colony stimulating factor 1)

Genes annotated directly: enables, IBA (12):
- FAM3D (FAM3 metabolism regulating signaling molecule D)
- LOC611406 (interferon alpha-1/2-like)
- LOC100686162 (interferon alpha-2-like)
- P81255
- IFNA5 (interferon, alpha 5)
- IL22 (interleukin 22)
- FAM3A (FAM3 metabolism regulating signaling molecule A)
- LOC100683567 (interferon alpha-1/2-like)
- LOC119876809 (interferon alpha-1/2)
- O97945
- LTA (lymphotoxin alpha)
- LOC100683045 (interferon alpha-1/2)

Further genes annotated to more specific terms (32):
- CCL21 (C-C motif chemokine ligand 21)
- CCL16 (C-C motif chemokine ligand 16)
- CX3CL1 (C-X3-C motif chemokine ligand 1)
- CCL26 (C-C motif chemokine ligand 26)
- CCL13 (chemokine (C-C motif) ligand 13)
- CXCL11 (C-X-C motif chemokine ligand 11)
- PPBP (pro-platelet basic protein (chemokine (C-X-C motif) ligand 7))
- CCL8 (C-C motif chemokine ligand 8)
- CCL4 (chemokine (C-C motif) ligand 4)
- CXCL12 (C-X-C motif chemokine ligand 12)
- CCL17 (C-C motif chemokine ligand 17)
- CCL14 (C-C motif chemokine ligand 14)
- CCL7 (C-C motif chemokine ligand 7)
- CXCL16 (C-X-C motif chemokine ligand 16)
- CXCL13 (C-X-C motif chemokine ligand 13)
- CCL28 (C-C motif chemokine ligand 28)
- CXCL17 (C-X-C motif chemokine ligand 17)
- CMTM1 (CKLF like MARVEL transmembrane domain containing 1)
- CCL2 (C-C motif chemokine ligand 2)
- LOC106557449 (alveolar macrophage chemotactic factor-like)
- CCL22 (C-C motif chemokine ligand 22)
- CCL23 (chemokine (C-C motif) ligand 23)
- CCL24 (C-C motif chemokine ligand 24)
- CXCL14 (C-X-C motif chemokine ligand 14)
- CCL3 (chemokine (C-C motif) ligand 3)
- A0A8I3MUT0
- CCL5 (C-C motif chemokine ligand 5)
- GPR15LG (G protein-coupled receptor 15 ligand)
- CKLF (chemokine like factor)
- CXCL10 (C-X-C motif chemokine ligand 10)
- LOC480601 (regakine-1-like)
- CCL25 (C-C motif chemokine ligand 25)
